# SMAD9 (SMAD family member 9)

Organism: Homo sapiens
Source: ChEA3 tissue library, lymphatic
Content: genes co-expressed with the factor in samples of this tissue

Co-expressed genes (300):
MPDZ, NFIB, SOCS6, ANKRD50, ELAPOR2, NRG3, DOCK1, HOXD9, CNTNAP3P2, LRCH2, RUNX1T1, PCDHGA4, NHSL1, STARD8, SH3BGRL2, TMOD2, SHE, CNTNAP3B, KLHL4, PRTFDC1, USP31, TLL1, PIEZO2, NXN, NALCN,
MYH10, PROX1, CDKN1C, PGAP4, TFPI, FZD6, CNTNAP3, RBFOX2, YES1, ZNF521, KLHL23, PCDHB10, KHDRBS3, PTGFRN, SEMA3A, ST6GALNAC3, GNG12, EFNA5, CRTAC1, LRP6, CDH13, BMX, HOXD10, P4HA3, ODAD2,
CTDSPL, TEK, PCDHGB5, USP13, NCKAP1, CNN3, PLSCR4, KCTD12, DOCK9, LRRC1, LYPD6, TJP1, FLRT2, GJA1, EFNB2, MID1, PPFIBP1, LAMA4, GCNT2, GLRB, DPY19L1, ARHGEF12, PARD6G, SMAD6, GALNT18,
ALDH1A1, PCDHB14, ARHGEF37, FZD9, NHSL2, CCDC149, PTCHD4, EPHB4, SLC9D1, TXNDC5, PTK2, EXOC6B, BMP6, TSPAN12, PHKA1, APP, FAT4, MYZAP, UACA, PPP4R1, DNAJB4, ZFHX4, CDC27, PRXL2A, RP11-419L20.2,
TNFRSF11A, JCAD, NECTIN3, ARHGAP29, ZNF423, PKHD1L1, RNF152, GNG11, ERG, RIMS1, EXOC6, TWSG1, LDB2, GCOM1, EMCN, SAMD13, WWTR1, TAL1, ANGPT2, MID2, ENAH, THSD7A, BTBD3, PCDHGB7, CYP2AC1P,
NUAK1, VKORC1L1, PSG4, AC005943.2, PRRG1, FKBP9, FAM171B, RBM17P2, CRIM1, COL4A1, MYO10, RP11-382A20.3, FAM114A1, CDH5, NFIA, NME5, SPIN1, MMRN1, TM4SF1, DYRK3, GIMAP8, EML1, RNF148, SH3D19, TIPE3,
DIPK2B, CTNNA1, NUDT4, SRRM3, FTH1P7, CDC42BPA, PECAM1, ACVRL1, ZFYVE9, LEPR, AFAP1L1, SEPTIN10, ZNF704, SULT1C4, THSD1, RP11-864I4.1, MOV10L1, ECSCR, TUSC1, CARD10, RP11-796G6.1, KCNIP1, NDRG4, NRP2, FLT4,
VSIG10, NALF1, PREX2, ARMCX1, ANO2, PCDHB3, PTPN14, PDIA5, KBTBD11, CD9, TMX2P1, RAB11A, TCF4, CADPS2, TFF3, PSG1, BCL6B, EEF1A1P1, ID1, MFAP3L, SEC23A, MYCT1, GRIK1, COLEC12, HEY1,
AFDN, ZSCAN31, IL6ST, RHOJ, DNAJC6, CAV2, TIE1, SEPTIN5, GNS, SGIP1, NRARP, TM4SF18, UBR3, CGNL1, CACNA2D1, PURG, FZD4, HCRTR1, MYO1D, BMPR2, STK38L, NYAP1, PDLIM5, ATF6, FAM174B,
SPHK1, PHACTR2, ERC2, GPRC5B, SLC2A12, LIMS1, JAG1, COPRS, PAFAH1B2, CARD6, TMEFF1, EFEMP1, TANC1, ID3, NID1, SYT1, ANXA2, SLC30A3, KIF26A, RASAL2, PCDHGA9, ZNF658, RP11-365D23.4, FBXL7, TMTC2,
LRP5, KDR, RNF133, RAB3C, PLS3, CYP51A1P3, CYFIP1, CALU, CTNND1, DLL4, LAYN, SMYD2, ARHGAP21, NOX4, SUN1, HERC2P3, MYO1C, RP11-748H22.1, TSPAN5, ASAP2, GPR137C, B3GLCT, ACE, TBC1D8, GNAT3,
ZNF189, RASSF8, CLEC14A, RP5-972B16.2, CFAP58, TWF1, ITGB3, RP11-1060J15.5, ART4, MSANTD3, SCNN1B, SH3TC2, MAP2, PCDHGA2, CAMSAP2, TBX1, MORF4L2, STXBP1, THBS1, AC112198.1, LAMB2, KPNA3, FABP5, RPS6KA2, PCDHB12
